microRNA set: NONMMUG020204
Species: Mus musculus
Database: miEAA, NPInter mature

microRNAs (9):
mmu-miR-363-3p, mmu-miR-32-5p, mmu-miR-370-3p, mmu-miR-92a-3p, mmu-miR-28a-5p, mmu-miR-367-3p, mmu-miR-92b-3p, mmu-miR-137-3p, mmu-miR-25-3p
